Regulator: Stat3 (signal transducer and activator of transcription 3)
Species: Mus musculus
Database: RegNetwork

Targets (1088):
Krt76, Ptpn1, Fscn1, Twf1, S1pr2, Prlr, mmu-miR-3098-5p, Mir6357, Garnl3, Mir93, mmu-miR-181b-5p, mmu-miR-324-3p, Sympk, Nfib, BC031781, Enpp2, mmu-miR-377-5p, mmu-miR-466c-3p, Stat5a, mmu-miR-467a-5p, C87436, Gadd45g, Gramd2a, Mirlet7c-2, Kit,
Bank1, Wdr20, Mir873b, Pelp1, Tubb5, Arid1b, Birc5, Tyk2, Ubtf, Lepr, Mir487b, Nfe2, Sh3gl2, Stap2, mmu-miR-758-5p, mmu-miR-1251-5p, Mir466j, Cpt1a, Cdk5r1, Prkag3, mmu-miR-144-5p, Jade3, P3h3, Rpl26, Sh3d19,
Nr1h3, mmu-miR-539-3p, mmu-miR-3089-5p, 9030612E09Rik, Yes1, Polr2c, mmu-miR-140-3p, Fyn, A630075F10Rik, mmu-miR-412-3p, Msantd4, Esco2, Cln3, Grwd1, C030034L19Rik, Il2ra, mmu-miR-539-5p, mmu-miR-880-3p, Trip12, Mir6338, Kif4, Mir92b, Zfp13, Ppargc1a, Mir496a,
mmu-miR-423-3p, Lta, Ccnk, mmu-let-7b-5p, mmu-miR-466a-3p, Kcnq4, Lep, Tgif1, Arhgap1, Mir6419, mmu-miR-3084-5p, Grk1, Epo, Bicd2, Mrpl10, Mak16, 1700067K01Rik, Prl2a1, mmu-miR-3100-5p, mmu-miR-1193-3p, mmu-miR-692, Ciao2b, Lcmt2, Wnt3, mmu-miR-758-3p,
mmu-miR-409-5p, Ccdc71, Edn2, mmu-miR-329-3p, Il12rb1, Mir466b-3, mmu-miR-34c-3p, Ift80, Pik3r5, Socs4, Tmco1, mmu-miR-669c-3p, mmu-miR-880-5p, Jak2, G630025P09Rik, mmu-miR-669c-5p, Pusl1, Nop9, Kera, Ambp, mmu-miR-669k-5p, Arfip1, Ints5, Cd74, Tmem208,
Mir207, Map3k14, Prl, Mir762, mmu-miR-124-5p, Nhlrc2, Frmd4a, mmu-miR-466p-3p, Etv2, 2500004C02Rik, Mapk8ip3, mmu-miR-183-5p, Mir3099, Grhl1, Il21, Neurog3, Gtf3c5, Pias1, Fbxl9, Ccl2, Lrrc8b, Mmp9, mmu-miR-181a-1-3p, Txndc17, mmu-miR-708-3p,
mmu-miR-494-5p, Acaa2, Onecut2, Prkab1, Csnk1g2, Gmppb, Prl8a2, mmu-miR-106b-5p, Tmprss13, Rgl3, Myd88, mmu-miR-15b-5p, Eif4e, Serpini1, Ptprt, mmu-miR-463-3p, Naprt, Tfdp1, mmu-miR-412-5p, Zfp661, Flt3, mmu-miR-467c-5p, Heatr6, Hook2, Tmed5,
Slc8a2, mmu-miR-423-5p, mmu-miR-669a-3-3p, Mapk14, Itpkc, Jak3, Prpf4, Cxcl12, Piwil2, Rnf41, Satb1, Cripto, Cxcl14, Ermard, Wsb1, Bbc3, Odc1, mmu-miR-190b-5p, Alg14, Jun, Polr1a, Fer, Syt1, mmu-miR-15b-3p, Arhgap44,
Asph, Mir3961, Socs3, Tcf7, Grem1, Mnt, Pdf, Slc26a6, Mmp7, mmu-miR-101b-5p, mmu-miR-1897-5p, mmu-miR-544-5p, mmu-miR-1b-5p, Mir710, Prph, Lpp, mmu-miR-96-3p, Mir882, Alk, Gm10069, mmu-miR-145a-5p, mmu-miR-16-5p, Ccdc22, Dync1i2, Mir6341,
Zbtb41, Mir1895, Gab2, mmu-miR-877-5p, Ccdc14, Mir3078, Egf, mmu-miR-486-3p, Oscar, Cpeb4, mmu-miR-369-3p, mmu-miR-154-3p, Gm15772, Trh, mmu-miR-145a-3p, Cebpb, Il6ra, mmu-miR-3098-3p, Socs7, Cap1, Slc13a1, Mir410, Mlf2, Stard5, Fam124a,
Irs1, Psd, Aprt, Klf9, Arpc5, Plec, Tmed2, mmu-miR-3100-3p, Ar, Fes, 2610016A17Rik, mmu-miR-135a-5p, Asxl1, Nrxn3, Ep300, Prl7c1, Hax1, 4930413E15Rik, Mir467a-3, Lcat, Adipor2, Prl7a1, Dact1, Mir467a-6, Wnt5a,
Pds5a, Scaf11, mmu-miR-466f-3p, mmu-miR-3078-3p, mmu-miR-466o-5p, Pgf, Drc7, Cd4, Socs1, mmu-miR-377-3p, Mir3100, mmu-miR-541-3p, mmu-miR-218-2-3p, Lsm4, Pigt, Vwa5a, mmu-miR-3067-5p, Sarm1, Cdk16, Hgf, Mir706, mmu-miR-679-5p, mmu-miR-1929-5p, Pik3c2b, Mir5113,
Ikzf4, Gltpd2, Lonrf3, Mapk1, Mir124a-1, mmu-miR-144-3p, Neo1, Arid4b, Prl3c1, Psmd3, Mir5097, Vegfb, Timp1, Prkag1, mmu-miR-208a-5p, mmu-miR-878-3p, Zg16, Xpo5, Nr3c1, mmu-miR-551b-3p, BC024479, Krtap15-1, Etv5, Rarg, Ndufs2,
Sertad3, Scap, Arf3, Dock6, Pim2, mmu-miR-124-3p, Nav1, Hhatl, mmu-miR-466a-5p, Mir377, Mir106b, Gnl1, Mir451a, Rn4.5s, mmu-miR-16-2-3p, mmu-miR-1b-3p, Elfn2, Prx, mmu-miR-465a-3p, Fos, F9, Rbm14, AI428936, Vcan, Prl3a1,
Mir412, Amigo3, mmu-miR-34b-5p, mmu-miR-466b-3p, Zfp655, Noa1, Prl3b1, R3hdm2, Il10, Mir708, mmu-miR-487b-3p, Rimkla, Nt5c2, Hes1, Nras, Gnal, Mir467g, Itih1, Gh, Myl1, Rps27l, Arl4c, Abi1, Bcl2l1, Cxcl17,
mmu-miR-26b-5p, mmu-miR-770-5p, Boc, mmu-miR-1193-5p, mmu-miR-25-3p, mmu-miR-297c-3p, Pcolce, Gm15941, Lyn, mmu-miR-150-3p, mmu-miR-181a-5p, mmu-miR-541-5p, Mycn, Il6, mmu-miR-3099-5p, Arrdc5, Prom1, Epb41l1, Lrp2bp, Dbp, Man1a, Med24, Prok1, Rnps1, Scml4,
Ap3s1, mmu-miR-92b-3p, Cdk5, Prkaa1, Ccp110, Tnfrsf8, Zkscan6, Slc9a6, Bcl6, Hsp90ab1, Atxn7l2, Mir145a, Mir369, Il18bp, mmu-miR-702-5p, Steap4, mmu-let-7c-2-3p, Ripk1, Eva1a, Irf9, Mapk3, mmu-miR-150-5p, Foxo1, Ehmt2, Dgkh,
Otud3, mmu-miR-466o-3p, Mcl1, Zfp444, Erbin, Tfap2c, mmu-miR-154-5p, Pold3, Tmem253, Pola1, mmu-miR-3083-3p, Pomc, mmu-miR-1197-3p, Vwa7, F2, Tal1, Hoxb13, mmu-miR-93-3p, Ghr, Mir541, Cdkn1a, Rarres1, Btf3, Syt6, Nr4a2,
mmu-miR-598-3p, mmu-miR-666-5p, mmu-miR-381-5p, Lin28a, Mus81, Dpy19l1, Vrk1, Trim6, Rasa1, C4bp, Efna1, Mir146b, Virma, Gpr179, Foxp3, Racgap1, Mir124a-1hg, Slc30a7, Ilk, Tmem74b, Il22, Mir467a-10, Gart, 1700028K03Rik, Yju2,
Pcbp1, mmu-miR-5626-3p, Lck, Ccnd1, Rdh1, Arhgap40, Hephl1, Apom, mmu-miR-410-3p, Hace1, Pdcd4, Nppc, Shtn1, Prepl, Prkag2, Nptx2, Itih4, Adam29, Egr1, Tgfb3, Tlr4, Cant1, Rab3il1, Dixdc1, mmu-miR-297c-5p,
Ngf, Nr2f2, Homer2, Srp54a, Usp6nl, Adamts1, mmu-miR-409-3p, Vip, Csn2, Cbl, mmu-miR-483-3p, mmu-miR-3059-3p, Pim1, Mir329, mmu-miR-1966-3p, Mrpl34, Ankrd39, Gm8179, Pias2, mmu-miR-344f-3p, Nudcd1, mmu-miR-708-5p, Timp4, Orai1, Adgrl2,
Ptgs2, Zfp800, Actb, Dux, Rreb1, Irf1, Nsrp1, Irf2bp1, Mir3970, Zpld1, Nsun5, 2810433D01Rik, Prl5a1, mmu-miR-3081-3p, Il17f, mmu-miR-128-2-5p, Lipa, Lppos, Gm4262, Pou6f1, mmu-miR-467c-3p, Shank2, Hspb1, Nos2, Zbtb8a,
mmu-miR-92b-5p, Morn4, Kdelr1, mmu-miR-3067-3p, Hmox1, mmu-miR-299b-5p, Prl8a9, Chrd, mmu-miR-204-5p, Rala, Myc, Sfrp4, Apcs, mmu-miR-467e-5p, Chmp2a, mmu-miR-345-3p, Elp2, Spin4, mmu-miR-183-3p, Mir133c, Klf5, Cstad, Fastk, Prkd1, Erbb2,
mmu-miR-146b-5p, Crip2, mmu-miR-410-5p, Duoxa2, Sod2, mmu-miR-669p-5p, Ppp2r5a, D730045A05Rik, Cpt1b, mmu-miR-496a-5p, mmu-miR-3068-3p, Il24, Lgi1, mmu-miR-106b-3p, mmu-miR-666-3p, Mir154, Vim, 5530601H04Rik, mmu-miR-677-3p, 1110034A24Rik, Bmp5, Oxa1l, Gal3st1, Ndn, AV039307,
mmu-miR-297a-5p, Rassf3, mmu-miR-190b-3p, mmu-miR-374c-5p, Fkbp8, H6pd, S100z, Hoxa2, Mir1197, Zfp473, 4732471J01Rik, Samd1, Arih2, Fga, Thpo, Sulf2, mmu-miR-212-3p, Agt, Orc4, mmu-miR-421-5p, Elmo1, mmu-miR-465a-5p, Spred2, mmu-miR-669p-3p, Smad4,
Ntf3, Gas6, Ganab, mmu-miR-5615-5p, mmu-miR-208a-3p, Stat6, Polr2a, Prss27, Coq8b, H2-DMa, mmu-miR-369-5p, Mir3064, Tbc1d13, Pcsk5, Cebpd, Csf1r, Hoxb7, Rc3h1, Or51e2, mmu-miR-324-5p, Rbis, Irak4, Ddx51, Qars1, Gnb3,
Cpsf2, Txnl4b, Mir687, Stat2, mmu-miR-881-5p, Hpse2, Syt5, Slc9a5, Cnot6, mmu-miR-669a-5p, Map2k3, Atp2a2, 8430436N08Rik, Masp2, Sncb, Lrp1b, mmu-miR-467a-3p, Angpt1, Gsk3a, Tmf1, mmu-miR-34b-3p, Cish, Ccdc6, Il1r1, Atp1b4,
Mdh1b, mmu-miR-181b-1-3p, Glra2, Pla2g3, Ly6h, Card9, mmu-miR-702-3p, Ascl3, Mir3081, Mir543, mmu-miR-26b-3p, Mir3964, mmu-miR-344f-5p, Apbb1, Smad7, Eif1a, Pdlim1, Abcc4, Mt1, mmu-miR-669a-3p, Erf, Usp32, Il10ra, Kmt2a, Tmem60,
mmu-miR-148b-5p, Zdhhc5, Mir758, Trappc11, Mir26b, Rit1, Bud31, Ddx19b, Mir6342, 4921531C22Rik, Ptges3l, Mir6389, Dclre1c, Bet1, Mir759, 0610040F04Rik, Clk3, Morn5, 4930558K02Rik, Ppp2r3a, Zscan10, Marchf11, mmu-miR-101b-3p, Gucy2g, mmu-miR-494-3p,
Vegfa, Tyr, Mir711, Casp9, Syncrip, Sack1h, mmu-miR-381-3p, Zbtb3, Cacna1d, Rgs20, T, mmu-miR-467d-5p, Il13ra1, mmu-miR-543-3p, mmu-miR-677-5p, Cep15, Arf6, 1810010H24Rik, mmu-miR-323-3p, Mir1193, Rrn3, Mir6378, Brat1, Bcl3, mmu-miR-669d-5p,
mmu-miR-669d-2-3p, Sfi1, Trim15, Id3, Zfp689, Adss, Hc, Sh3bp1, Emilin1, Eomes, Snhg4, mmu-let-7b-3p, Dctn5, Slc25a17, Slc25a1, Krt1, mmu-miR-374b-5p, mmu-miR-465b-3p, Mroh5, Smcr8, Zfp36, Sall4, mmu-miR-551b-5p, Pdgfb, Dpf2,
Kitl, Katnb1, Serinc2, Ranbp1, mmu-miR-218-5p, Spef1, Trim10, Prkcq, Adamts2, Bclaf1, Fhip1b, Mir5130, Slc25a32, mmu-miR-1251-3p, Lmo1, Il17a, Pnkd, Fam78a, mmu-miR-132-5p, Cryab, Cox5b, Vegfc, Nnmt, Tlcd1, Rhoa,
Vegfd, Bik, mmu-miR-5626-5p, Nhlrc4, mmu-miR-219-2-3p, mmu-miR-204-3p, Tmem222, Polg2, Etv3, Klk11, Spata6, mmu-miR-9-5p, Arfgap2, Marchf5, mmu-miR-3099-3p, mmu-miR-3084-3p, mmu-miR-496a-3p, mmu-miR-878-5p, Lcn5, mmu-miR-3110-5p, Il6st, mmu-miR-3092-5p, mmu-miR-3081-5p, Fermt2, Igfbp1,
Xkr6, Lpo, Mir6417, Rras, mmu-miR-466b-5p, Tnf, Rab10, Arpc5l, Celf2, Hoxb4, Rp1l1, Cobl, mmu-miR-1966-5p, mmu-miR-3059-5p, Erp44, Zic3, Hoxc9, Pklr, mmu-miR-544-3p, Ncdn, mmu-miR-463-5p, Pcdhb16, Stau1, Sim2, mmu-miR-1197-5p,
mmu-miR-466p-5p, Pias4, Ubl7, Dda1, Sptbn2, Dnaja1, mmu-miR-3110-3p, Stx4a, Ssbp4, Dennd4a, Sod1, Prl7b1, Trim3, Icam1, Gen1, mmu-miR-504-5p, Cep41, Mtmr3, Mir3089, mmu-miR-9-3p, mmu-miR-881-3p, Mir6346, Map3k1, 4921511C10Rik, mmu-miR-365-3p,
mmu-miR-669k-3p, Nhlrc1, Prl8a1, Osm, mmu-miR-421-3p, mmu-let-7c-5p, mmu-miR-135a-1-3p, Gpcpd1, Pheta2, mmu-miR-329-5p, Mir423, mmu-miR-3064-5p, Mir6244, mmu-miR-146b-3p, Adamts12, Akt2, Mirlet7b, Mtmr12, Setd5, Gramd1a, Ccnd3, Pfkp, Tamm41, Adgre5, Bmx,
Rorc, Nrn1l, Pcdhb6, Mir6368, 9330175E14Rik, Mir3083, Bhlhe22, Cdh1, Dlx4os, Eef2k, Lrrc2, Tshz1, Pik3r1, Mtor, Crem, Dtx2, Mir1907, Mir6390, Ap5b1, Smg7, mmu-miR-25-5p, Efnb1, Bmpr1b, Hif1a, mmu-miR-365-2-5p,
Cstf2t, Brme1, Sdhaf2, Col27a1, Btbd9, Pcdhga3, Mir666, mmu-miR-483-5p, Ppp1r16b, Mir25, Glycam1, Camta1, Actbl2, Mir5119, Tmem43, mmu-miR-3083-5p, Gm14204, Src, Mir717, Kcnd3, Cnp, mmu-miR-140-5p, mmu-miR-679-3p, Cert1, Bhlhe40,
Calb2, Atp5pd, Cntf, mmu-miR-467e-3p, Ifng, 5730420D15Rik, mmu-miR-3078-5p, mmu-miR-96-5p, Mir409, 4930542C21Rik, Socs2, Irak1, Clec1b, Mir679, Ctf1, mmu-miR-212-5p, Mir682, Kcnk6, mmu-miR-486-5p, Hamp, Mir5124b, mmu-miR-93-5p, Tlr7, Snord37, Mir1956,
mmu-miR-132-3p, Med9, mmu-miR-3064-3p, Pias3, Sat1, Sphk1, Bcl2l12, Jak1, mmu-miR-770-3p, Mir494, mmu-miR-148b-3p, Mir381, Hjv, Elf4, mmu-miR-543-5p, Uba3, Vasn, Mpped2, Esam, mmu-miR-598-5p, Magi1, mmu-miR-504-3p, Abca3, Pgr, Pitpnb,
mmu-miR-219-5p, Crebbp, Gata3, mmu-miR-128-3p, mmu-miR-1897-3p, mmu-miR-299b-3p, Il23a, Arid5a, Golt1b, C2, mmu-miR-466f-5p, Zfp566, mmu-miR-487b-5p, mmu-miR-467d-3p, Chst14, mmu-miR-465b-5p, Trib1, Arhgap36, Rad54l2, mmu-miR-3068-5p, Gcn1, mmu-miR-323-5p, Hsd3b7, Noc4l, mmu-miR-345-5p,
Ntrk1, Plau, Hoxb3, Sirt1, mmu-miR-1957b, Nhlh2, Mutyh, Cpt1c, Mapk12, Stat1, Mir539, Ammecr1, Cdkn2c, mmu-miR-3089-3p, Tbx15, Fcgr1, F2rl1, Prl4a1, Gfap, BC030307, Dll1, Lcmt1, Glmp, Ank3, Fat2,
Nwd2, mmu-miR-877-3p, mmu-miR-34c-5p, Mir323, mmu-miR-466c-5p, mmu-miR-374b-3p, Prkab2, mmu-miR-218-1-3p, Huwe1, A630012P03Rik, mmu-miR-3092-3p, Mir1904, Ccnd2, Asf1b, Creb1, Gabbr1, Ogg1, Aebp1, Slc25a14, Satb2, Csnk1g1, 1700096J18Rik, Immp2l, Cd46, mmu-miR-1929-3p,
Crp, Ptpn2, Anks1, Socs5, Prl7d1, mmu-miR-374c-3p, Dmbt1, Stat3, Slc26a4, Prkaa2, Perp, Syk, Arg1
